Disease: uterine cancer
Species: Drosophila melanogaster
Database: Alliance of Genome Resources disease annotations
Description: A female reproductive organ cancer that is located in the uterus.
Identifier: DOID:363
Synonyms: CA - cancer of uterus; cancer of the uterus; cancer of uterus; malignant neoplasm of body of uterus; malignant neoplasm of uterus; malignant uterine tumor
Parent terms: is a female reproductive organ cancer; is a Uterine Neoplasms
Child terms with annotated genes: endometrial cancer (123); placenta cancer (17); cervical cancer (62); uterine carcinoma (26); uterine corpus cancer (4)
Evidence codes: IEA electronic annotation

Associated genes (11):
- aurA (aurora A): implicated via orthology, IEA based on AURKA (Hsa)
- CG12951 (uncharacterized protein): marker via orthology, IEA based on KLK10 (Hsa)
- CG16749 (uncharacterized protein): marker via orthology, IEA based on KLK10 (Hsa)
- CG16998 (uncharacterized protein): marker via orthology, IEA based on KLK10 (Hsa)
- CG32270 (uncharacterized protein): marker via orthology, IEA based on KLK10 (Hsa)
- CG32271 (uncharacterized protein): marker via orthology, IEA based on KLK10 (Hsa)
- CG32277 (uncharacterized protein): marker via orthology, IEA based on KLK10 (Hsa)
- CG32536 (uncharacterized protein): marker via orthology, IEA based on EBAG9 (Hsa)
- CG3795 (uncharacterized protein): marker via orthology, IEA based on KLK10 (Hsa)
- CG5989 (uncharacterized protein): marker via orthology, IEA based on LETMD1 (Hsa)
- Nrg (Neuroglian): marker via orthology, IEA based on L1CAM (Hsa)

Further genes annotated to more specific terms (185):
rl, SPARC, CycD, Pvf1, CycE, syd, tai, Actbeta, foxo, SF2, Wnt2, spo, ATP7, Cdk4, hop, Idgf4, Ube3a, spok, Kdm3, 14-3-3zeta, MCPH1, Fas3, dlg1, Pvr, Rbf2,
GstT4, Med, Pi3K92E, CG8197, Ugt49B2, CG31704, PolD1, Ccm3, TSG101, HDAC1, CAH7, InR, bnl, Octbeta1R, CycG, phu, Alp8, inaC, Dif, zfh2, Smox, Mlh1, dally, Sos, CAH9,
Smr, Det, Rrp1, dpp, osa, Alp2, Decay, ND-13A, C901, CG9095, Diap1, Akt, p53, GstT3, Alp9, Idgf2, stg, Phb1, Apc2, Alp10, HDAC6, BI-1, dpa, Top2, Nos,
CG7560, lok, CG33178, mre11, Cdk1, Bsg, Idgf3, lic, Ugt302K1, btl, fw, Hsc70-4, arm, Skp2, Octbeta2R, Alp7, Hasp, twe, Idgf1, nst, Apc, Alp6, Cht7, CG4849, Cht9,
Pkc53E, MED4, Daxx, Ugt35C1, CG4467, tefu, St1, Idgf6, lz, Drice, agt, Sb, CycB, trx, PolE1, Wnt5, N, St3, Pgm1, RnrS, Np, csw, Cht10, Raf, Tes,
Lkb1, scro, Idgf5, gskt, Pten, alpha-Cat, RunxA, Pi3K21B, Spx, drk, HtrA2, vtd, GstT1, Meltrin, run, shf, FoxP, Alp12, Sf3b1, park, dl, Msh6, Cyp312a1, Cyp4ad1, Alp4,
sgg, GstT2, CG33177, Timp, Cdk2, XRCC1, Diap2, mei-41, HDAC3, CG41520, spel1, htl, Dcp-1, Egfr, eg, Alp1, Octbeta3R, CG5849, Alp5, Mgstl, Dad, dap, CG31343, Tsp66E, Jra,
Fak, Hsc70-1, Eno, Tsp96F, RunxB, kay, CG42458, Alp11, Axn, Ras85D
